pyrimidine nucleoside salvage
Dictyostelium discoideum, Gene Ontology annotations

Any process that generates a pyrimidine nucleoside, one of a family of organic molecules consisting of a pyrimidine base covalently bonded to a sugar ribose, from derivatives of it, without de novo synthesis.

Identifier: GO:0043097
Parent terms: is a pyrimidine-containing compound salvage; is a nucleoside salvage; is a pyrimidine nucleoside biosynthetic process
Child terms with annotated genes: pyrimidine deoxyribonucleoside salvage (2)
Aspect: biological process
Evidence codes: TAS traceable author statement

Genes annotated directly (1):
- thyB (calmodulin-binding protein): involved in, TAS PMID:15883042

Further genes annotated to more specific terms (1):
- dak (deoxyadenosine kinase)
